KLHL11 (Homo sapiens): relations recorded in MSigDB transcription factor motif sets

KLHL11 has its expression controlled by E2F1; MAFG; NFE2L1; NKX2-1; NR1H4; POU2F1.